# hindbrain marginal layer

Organism: Mus musculus
Source: Alliance of Genome Resources curated wild-type expression
Aspect: anatomical structure

Genes expressed here (26):
- Amer3 (APC membrane recruitment 3): (TS17, RNA in situ) PMID:20503382
- Fzd3 (frizzled class receptor 3): (TS20, RNA in situ) PMID:17582687
- Pecam1 (platelet/endothelial cell adhesion molecule 1): (TS20, immunohistochemistry) PMID:26646502
- Pgf (placental growth factor): (TS20, immunohistochemistry) PMID:26646502
- Apaf1 (apoptotic peptidase activating factor 1): (TS17, knock-in reporter) PMID:9753320
- P2rx3 (purinergic receptor P2X, ligand-gated ion channel, 3): (TS17, immunohistochemistry) PMID:12351197
- Gnao1 (guanine nucleotide binding protein, alpha O): (TS17, immunohistochemistry) PMID:8078103; (TS19, immunohistochemistry) PMID:8078103
- Lyn (Lyn proto-oncogene, Src family tyrosine kinase): (TS17, immunohistochemistry)
- Vegfa (vascular endothelial growth factor A): (TS20, immunohistochemistry) PMID:26646502
- Armh4 (armadillo-like helical domain containing 4): (TS20, RNA in situ) PMID:31655130
- Snca (synuclein, alpha): (TS17, immunohistochemistry) PMID:19885730
- Abl2 (ABL proto-oncogene 2, non-receptor tyrosine kinase): (TS17, immunohistochemistry) PMID:9883720
- Nes (nestin): (TS20, immunohistochemistry) PMID:18413296
- Mtss2 (MTSS I-BAR domain containing 2): (TS20, RNA in situ) PMID:18413296; (TS20, immunohistochemistry) PMID:18413296
- Abl1 (Abl proto-oncogene 1, non-receptor tyrosine kinase): (TS17, immunohistochemistry) PMID:9883720
- Kit (Kit proto-oncogene receptor tyrosine kinase): (TS21, RNA in situ) PMID:1714375
- Robo1 (roundabout guidance receptor 1): (TS17, RNA in situ) PMID:17826360
- Nrg1 (neuregulin 1): (TS18, RNA in situ) PMID:8302832
- Nefl (neurofilament, light polypeptide): (TS18, immunohistochemistry) PMID:1457381
- Evx1 (even-skipped homeobox 1): (TS19, RNA in situ) PMID:7579515
- Rhob (ras homolog family member B): (TS18, RNA in situ) PMID:15151987
- Gap43 (growth associated protein 43): (TS17, RNA in situ) PMID:12106019; (TS19, immunohistochemistry) PMID:8078103; 2 more
- Nr6a1 (nuclear receptor subfamily 6, group A, member 1): (TS17, RNA in situ) PMID:9323461
- Sema4a (sema domain, immunoglobulin domain (Ig), transmembrane domain (TM) and short cytoplasmic domain, (semaphorin) 4A): (TS17, RNA in situ) PMID:8812066
- Evx2 (even-skipped homeobox 2): (TS19, RNA in situ) PMID:7579515
- Usp8 (ubiquitin specific peptidase 8): (TS24, immunohistochemistry) PMID:20633544

Identifier: EMAPA:32916
Parent terms: part of hindbrain lateral wall
Child terms with annotated genes: metencephalon marginal layer (1); myelencephalon marginal layer (2)
